ZFP28 (ZFP28 zinc finger protein)
Homo sapiens, ChEA3 tissue library, muscle

Content: genes co-expressed with the factor in samples of this tissue

Co-expressed genes (300):
ZNF229, ATP11B, RAB22A, TCP11L1, EXOC1, RASA1, SOCS4, ZNF699, FKTN, NBN, RPS6KC1, WASHC4, SGTB, TMX1, TRIM38, ANKIB1, ARHGAP12, TMX3, STAM2, CFAP97, SRPK2, ZMPSTE24, RECQL, MYO1B, PDGFC,
UTP25, CALHM5, DCAF17, STX6, ZNF654, RASA2, AP3B1, RAPH1, VPS4B, MYO5A, ACSL4, SLFN12, LIMA1, CSGALNACT2, PTPN12, SECISBP2L, ZNF559-ZNF177, EPS8, RAB8B, NECTIN3, RP2, AC093616.4, IQGAP1, DEPDC7, VCF1,
RBM45, TMED7, DNAJB14, TNPO1, ACAP2, SPTLC1, SLC71A1, PRPF40A, UBA6, FRMD6, TBK1, EXOC5, ELF1, ACTR3, UGCG, YES1, STARD13, UHRF2, SYT11, NAV3, DSTNP1, PSEN1, AKAP10, ZBTB24, FAM3C,
MYOF, TOPORS, GLS, SPART, PSMD5, JAM3, SRPX2, GOPC, USP12, EIF2AK2, SLFN5, MAN2A1, RP3-468K18.6, ABI1, ARFGAP3, TAF2, DYNC1LI2, DNAJC3, SMC6, PRKAA1, ACSL3, SGPP1, VGLL3, RAP1B, SEMA3C,
TTLL7, SGMS2, TTC14, ROCK1, LRRC17, SP100, ZBTB41, SPTY2D1, AQR, ZNF300, AC018892.3, COG3, ABL2, TMEM123, TWF1, DOCK10, CDC73, SCN8A, MAP4K5, SCARB2, PIGCP1, FAM111A, ZNF841, STK17B, IRAK4,
ETAA1, SEPTIN11, PPP4R1L, ADPGK, SP140L, SAR1A, ADAM17, DHX8, CEP162, SNIP1, MOB1A, AGFG1, SMIM15, PHF11, MYO1E, STX2, ZNF528, GNAI3, ADAM10, AGPS, ZZZ3, DOCK7, KIF5B, DLG1, CUZD1,
ZNF559, AHR, SACM1L, WDR36, IFIT5, HERC4, ARB2A, SERPINB8, FBXO33, PANK2, WWTR1, BAG5, FAM218A, CRIM1, DIMT1, CMPK1, UAP1, APBB2, FNDC3B, NLRP10, ZNF112, GRAMD2B, TMOD3, CHRNA1, RAB23,
STK17A, TMEM218, CSNK1G3, SEC31A, RGMB, TUT7, SMURF2, SNX14, SHOC2, ZSWIM6, FAS, RLIM, NSMAF, TGOLN2, RNF182, LCA5, PDZD8, ERI1, THSD1, SP3, DDX21, SHLD2, MAP3K7, CALU, TENT4B,
RPE, PDS5A, C1GALT1, WDFY1, WDR3, PLA2R1, POLH, TMED2, BACE2, STYK1, IPMK, FN1, EMB, GOLGA5, FAP, AC008522.1, TBC1D19, STIM2, SNX7, PARP4, SLC41A2, ARHGAP24, ARF6, AFTPH, ZDHHC20,
UHMK1, TUFT1, ZFP69, DSE, TM9SF3, MAP1A, BAZ1A, ITGB1, UTP20, GALNT4, LRP12, CDH13, BLZF1, LMAN1, FYN, SRGAP2C, ULBP3, FMN1, SLC39A9, UBE2FP1, ZNHIT6, ANXA1, ZEB2, ZNF558, RNF6,
TMEM248, EIF2S1, MAK16, SPATS2L, BBS7, FAM91A1, GTF2H1, ANKRD13A, RRAS2, MAMDC2, ELL2, CLIC4, DDX3X, ITGA4, SYNCRIP, SLC39A6, PKD2, NCBP2, SLC71A2, HIF1A, XRN2, TMEM50A, PHLPP2, GABPA, UFM1,
SOAT1, TMEM165, RUFY2, TBC1D12, MAP4K4, IMPACT, PRKD1, BCL10, DDR2, C6orf62, PRUNE2, TRIO, CDC27, B2M, LMO7, UBASH3B, ITGBL1, CDC42BPA, SFXN3, HEATR1, FAR1, GALNT7, SEL1L, ASCC3, FAM3C2P
